# greater sac cavity

Organism: Mus musculus
Source: Alliance of Genome Resources curated wild-type expression
Aspect: anatomical structure

Genes expressed here (1):
- Sema3c (sema domain, immunoglobulin domain (Ig), short basic domain, secreted, (semaphorin) 3C): (TS18, RNA in situ) PMID:8817451

Identifier: EMAPA:16886
Parent terms: part of greater sac
